# Hdac7 (histone deacetylase 7)

Organism: Mus musculus
Source: RegNetwork

Targets (103):
- H2ab1 (H2A.B variant histone 1)
- Maml3 (mastermind like transcriptional coactivator 3)
- H2bl1 (H2B.L histone variant 1)
- Hdac8 (histone deacetylase 8)
- Dnajb6 (DnaJ heat shock protein family (Hsp40) member B6)
- H2al1e (H2A histone family member L1E)
- Sap30 (Sin3A associated protein 30)
- Tbl1xr1 (Tbl1x/y related 1)
- H2ac23 (H2A clustered histone 23)
- Hdac10 (histone deacetylase 10)
- Foxp3 (forkhead box P3)
- H2bc1 (H2B clustered histone 1)
- H2ac12 (H2A clustered histone 12)
- H2ac22 (H2A clustered histone 22)
- Phf12 (PHD finger protein 12)
- H2ac1 (H2A clustered histone 1)
- Satb2 (special AT-rich sequence binding protein 2)
- Hdac2 (histone deacetylase 2)
- H2ac7 (H2A clustered histone 7)
- H2ac13 (H2A clustered histone 13)
- Mitf (melanogenesis associated transcription factor)
- H2bc26 (H2B clustered histone 26)
- H2bc21 (H2B clustered histone 21)
- H2bc15 (H2B clustered histone 15)
- Zfp217 (zinc finger protein 217)
- H2bc27 (H2B clustered histone 27)
- Mbd3 (methyl-CpG binding domain protein 3)
- H2bc9 (H2B clustered histone 9)
- H2bc8 (H2B clustered histone 8)
- H2bc11 (H2B clustered histone 11)
- H2afb1
- Csnk2a1 (casein kinase 2, alpha 1 polypeptide)
- H2al2b (H2A histone family member L2B)
- Sap18 (Sin3A-associated polypeptide 18)
- H2ax (H2A.X variant histone)
- H2bc6 (H2B clustered histone 6)
- H2ac11 (H2A clustered histone 11)
- H2bc12 (H2B clustered histone 12)
- H2bc4 (H2B clustered histone 4)
- H2al1h (H2A histone family member L1H)
- H2al1d (H2A histone family member L1D)
- H2al1n (H2A histone family member L1N)
- H2ac6 (H2A clustered histone 6)
- H2al1f (H2A histone family member L1F)
- H2ac8 (H2A clustered histone 8)
- Sall1 (spalt like transcription factor 1)
- H2bc7 (H2B clustered histone 7)
- H2ab2 (H2A.B variant histone 2)
- H2bc22 (H2B clustered histone 22)
- Mta2 (metastasis-associated gene family, member 2)
- Hdac11 (histone deacetylase 11)
- Snw1 (SNW domain containing 1)
- H2ac18 (H2A clustered histone 18)
- H2ab3 (H2A.B variant histone 3)
- H2ac19 (H2A clustered histone 19)
- H2al2c (H2A histone family member L2C)
- Hist1h2ap
- H2bc3 (H2B clustered histone 3)
- H2al1i (H2A histone family member L1I)
- H2bc24 (H2B clustered histone 24)
- Macroh2a2 (macroH2A.2 histone)
- H2bw2 (H2B.W histone 2)
- H2ac21 (H2A clustered histone 21)
- H2al1b (H2A histone family member L1B)
- Rbbp7 (retinoblastoma binding protein 7, chromatin remodeling factor)
- H2al1o (H2A histone family member L1O)
- H2al1m (H2A histone family member L1M)
- Ywhae (tyrosine 3-monooxygenase/tryptophan 5-monooxygenase activation protein, epsilon polypeptide)
- H2ac20 (H2A clustered histone 20)
- Hdac3 (histone deacetylase 3)
- H2bc23 (H2B clustered histone 23)
- Rbbp4 (retinoblastoma binding protein 4, chromatin remodeling factor)
- Macroh2a1 (macroH2A.1 histone)
- H2al1j (H2A histone family member L1J)
- H2ac10 (H2A clustered histone 10)
- Hdac1 (histone deacetylase 1)
- H2bc13 (H2B clustered histone 13)
- H2aj (H2J.A histone)
- H2az2 (H2A.Z histone variant 2)
- Ing2 (inhibitor of growth family, member 2)
- H2al1g (H2A histone family member L1G)
- Gatad2a (GATA zinc finger domain containing 2A)
- H2ac15 (H2A clustered histone 15)
- Notch1 (notch 1)
- Phf21a (PHD finger protein 21A)
- Suds3 (suppressor of defective silencing 3 homolog (S. cerevisiae))
- Cbx5 (chromobox 5)
- H2bc18 (H2B clustered histone 18)
- Mef2c (myocyte enhancer factor 2C)
- Hdac4 (histone deacetylase 4)
- H2az1 (H2A.Z variant histone 1)
- Mta3 (metastasis associated 3)
- Morf4l1 (mortality factor 4 like 1)
- H2ac4 (H2A clustered histone 4)
- Maml1 (mastermind like transcriptional coactivator 1)
- Hr (Hr, lysine demethylase and nuclear receptor corepressor)
- H2bc14 (H2B clustered histone 14)
- H2ac25 (H2A clustered histone 25)
- H2al1c (H2A histone family member L1C)
- Mbd2 (methyl-CpG binding domain protein 2)
- H2al1k (H2A histone family member L1K)
- H2al1a (H2A histone family member L1A)
- Hdac6 (histone deacetylase 6)
